# thymine catabolic process

Organism: Canis lupus familiaris
Source: Gene Ontology annotations
Aspect: biological process
Evidence codes: IBA biological aspect of ancestor; IEA electronic annotation

The chemical reactions and pathways resulting in the breakdown of thymine, 5-methyluracil, one of the two major pyrimidine bases present (as thymidine) in DNA but not found in RNA other than (as ribothymidine) in transfer RNA, where it is a minor base.

Genes annotated directly (2):
- ALDH6A1 (aldehyde dehydrogenase 6 family member A1): involved in, IBA; IEA
- DPYD (dihydropyrimidine dehydrogenase): involved in, IEA

Identifier: GO:0006210
Synonyms: thymine breakdown; thymine catabolism; thymine degradation
Parent terms: is a pyrimidine nucleobase catabolic process; is a thymine metabolic process
